Organism: Mus musculus
Source: Alliance of Genome Resources disease annotations
Evidence codes: IEA electronic annotation

Associated genes (6):
- Hbb-b1 (hemoglobin, beta adult major chain): implicated via orthology, IEA based on HBB (Hsa)
- Hbb-b2 (hemoglobin, beta adult minor chain): implicated via orthology, IEA based on HBB (Hsa)
- Hbb-bh2 (hemoglobin beta, bh2): implicated via orthology, IEA based on HBB (Hsa)
- Hbb-bs (hemoglobin, beta adult s chain): implicated via orthology, IEA based on HBB (Hsa)
- Hbb-bt (hemoglobin, beta adult t chain): implicated via orthology, IEA based on HBB (Hsa)
- Hp (haptoglobin): marker via orthology, IEA based on HP (Hsa)

Further genes annotated to more specific terms (44):
- Ackr1 (atypical chemokine receptor 1)
- Alad (aminolevulinate, delta-, dehydratase)
- Apob (apolipoprotein B)
- Bcl11a (BCL11 transcription factor A)
- C3 (complement component 3)
- Cd36 (CD36 molecule)
- Cd40lg (CD40 ligand)
- Cfb (complement factor B)
- Cttn (cortactin)
- Cyp2c29 (cytochrome P450, family 2, subfamily c, polypeptide 29)
- Cyp2c37 (cytochrome P450, family 2. subfamily c, polypeptide 37)
- Cyp2c38 (cytochrome P450, family 2, subfamily c, polypeptide 38)
- Cyp2c39 (cytochrome P450, family 2, subfamily c, polypeptide 39)
- Cyp2c50 (cytochrome P450, family 2, subfamily c, polypeptide 50)
- F2 (coagulation factor II)
- F3 (coagulation factor III, tissue factor)
- Gch1 (GTP cyclohydrolase 1)
- Gpx1 (glutathione peroxidase 1)
- Gstm1 (glutathione S-transferase, mu 1)
- Gstm2 (glutathione S-transferase, mu 2)
- Gstm3 (glutathione S-transferase, mu 3)
- Gstm6 (glutathione S-transferase, mu 6)
- Gstt1 (glutathione S-transferase, theta 1)
- H2-Ab1 (histocompatibility 2, class II antigen A, beta 1)
- Hba-a1 (hemoglobin alpha, adult chain 1)
- Hba-a2 (hemoglobin alpha, adult chain 2)
- Hbb-bh0 (hemoglobin, beta, pseudogene bh0)
- Hbb-bh1 (hemoglobin Z, beta-like embryonic chain)
- Hbb-y (hemoglobin Y, beta-like embryonic chain)
- Hk1 (hexokinase 1)
- Hmbs (hydroxymethylbilane synthase)
- Hmox1 (heme oxygenase 1)
- Mbl2 (mannose-binding lectin (protein C) 2)
- Mthfr (methylenetetrahydrofolate reductase)
- Nos3 (nitric oxide synthase 3, endothelial cell)
- Nppb (natriuretic peptide type B)
- Pecam1 (platelet/endothelial cell adhesion molecule 1)
- Pgf (placental growth factor)
- Pon1 (paraoxonase 1)
- Slc4a1 (solute carrier family 4 (anion exchanger), member 1)
- Spta1 (spectrin alpha, erythrocytic 1)
- Tgfb1 (transforming growth factor, beta 1)
- Tnf (tumor necrosis factor)
- Vegfa (vascular endothelial growth factor A)

Disease: sickle cell disease
A blood protein disease that is characterized by chronic hemolytic anemia and intermittent vaso-occlusive events that result in tissue ischemia leading to acute and chronic pain as well as organ damage that can affect any organ system, resulting from the replacement of one of the beta-globin subunits in hemoglobin with atypical hemoglobin molecules called hemoglobin S which can distort red blood cells into a sickle or crescent shape. Sickle cell disease subtypes should include a detailed genotypic description for the hemoglobin molecules (e.g., Hb S/S, Hb S/C, Hb S/β0-thalassemia).
Identifier: DOID:0081445
Synonyms: HB SS DISEASE; sickle cell diseases; sickle cell disorder; sickle cell disorders
Parent terms: is a hemoglobinopathy; is a blood protein disease
Child terms with annotated genes: sickle cell anemia (49)
